Structure: H2L.ppp
Species: Caenorhabditis elegans
Database: Alliance of Genome Resources curated wild-type expression
Description: post-embryonic cell of pedigree H2L.ppp
Identifier: WBbt:0007155
Parent terms: is a post-embryonic cell

Genes expressed here (2):
- lin-42 (PAS domain-containing protein;Period protein homolog lin-42): (Nematoda Life Stage, in situ reporter) PMID:10550049
- lon-3 (Cuticle collagen lon-3): (Nematoda Life Stage, in situ reporter) PMID:12019225
